hereditary congenital ptosis 1
Rattus norvegicus, Rat Genome Database disease ontology annotations

A hereditary congenital ptosis that has material basis in autosomal dominant inheritance.

Identifier: DOID:0061149
Synonyms: PTOS1
Parent terms: is a autosomal dominant disease; is a congenital ptosis
Evidence codes: ISO sequence orthology

Genes annotated directly (1):
- Zfhx4 (zinc finger homeobox 4): ISO from ClinVar PMID:25741868
